# 3-oxoacyl-[acyl-carrier-protein] reductase (NADPH) activity

Organism: Homo sapiens
Source: Gene Ontology annotations
Aspect: molecular function
Evidence codes: IDA direct assay; IEA electronic annotation; IMP mutant phenotype; TAS traceable author statement

Catalysis of the reaction: (3R)-3-hydroxyacyl-[acyl-carrier protein] + NADP+ = 3-oxoacyl-[acyl-carrier protein] + NADPH + H+.

Genes annotated directly (2):
- FASN (fatty acid synthase): enables, IDA (part of fatty acid metabolic process; has input NADP(3-); has input O-[S-(3R)-3-hydroxyacylpantetheine-4'-phosphoryl]serine(1-) residue; has output NADPH(4-); has output O-(S-3-oxoacylpantetheine-4'-phosphoryl)-L-serine(1-) residue) PMID:26851298; IEA
- CBR4 (carbonyl reductase 4): enables, IDA (has input O-[S-(3R)-3-hydroxyacylpantetheine-4'-phosphoryl]serine(1-) residue; has output O-(S-3-oxoacylpantetheine-4'-phosphoryl)-L-serine(1-) residue) PMID:19571038; IDA (has input 3-oxoacyl-CoA(4-)) PMID:19571038; IMP PMID:25203508; TAS; 1 more

Complexes and other annotated entities (2):
- Mitochondrial 3-oxoacyl-[acyl-carrier-protein] reductase: enables, IDA PMID:25203508
- Fatty acid synthase complex: enables, IDA PMID:39979457

Identifier: GO:0004316
Synonyms: 3-oxoacyl-[acyl-carrier protein] reductase activity; 3-oxoacyl-ACP reductase activity
Parent terms: is a oxidoreductase activity, acting on the CH-OH group of donors, NAD or NADP as acceptor
